Organism: Caenorhabditis elegans
Source: WormBase development annotations

Genes expressed at this stage (3):
- dpy-22 (Mediator of RNA polymerase II transcription subunit 12): WBPaper00005281
- unc-32 (V-type proton ATPase 116 kDa subunit a 1): WBPaper00002318
- hlh-1 (Myoblast determination protein 1 homolog): WBPaper00002044

Life stage: 51-cell embryo Ce
120-135 min after first cleavage at 20 Centigrade. Contains 51 cells.
Identifier: WBls:0000011
Parent terms: is a occurrent; is a C. elegans life stage occurring during gastrulation; part of gastrulating embryo Ce
